Organism: Homo sapiens
Source: MSigDB 2026.2.Hs, WikiPathways

Members (28):
- AKT1 (AKT serine/threonine kinase 1)
- CALM1 (calmodulin 1)
- CD28 (CD28 molecule)
- CD8A (CD8 subunit alpha)
- CD8B (CD8 subunit beta)
- CSNK1A1 (casein kinase 1 alpha 1)
- CTLA4 (cytotoxic T-lymphocyte associated protein 4)
- DYRK1A (dual specificity tyrosine phosphorylation regulated kinase 1A)
- DYRK2 (dual specificity tyrosine phosphorylation regulated kinase 2)
- FYN (FYN proto-oncogene, Src family tyrosine kinase)
- GSK3A (glycogen synthase kinase 3 alpha)
- GSK3B (glycogen synthase kinase 3 beta)
- IL2 (interleukin 2)
- ITK (IL2 inducible T cell kinase)
- LCK (LCK proto-oncogene, Src family tyrosine kinase)
- NFATC2 (nuclear factor of activated T cells 2)
- NFKB1 (nuclear factor kappa B subunit 1)
- NFKBIA (NFKB inhibitor alpha)
- PDCD1 (programmed cell death 1)
- PDK1 (pyruvate dehydrogenase kinase 1)
- PLCG1 (phospholipase C gamma 1)
- PPP3CA (protein phosphatase 3 catalytic subunit alpha)
- PRKCA (protein kinase C alpha)
- PTEN (phosphatase and tensin homolog)
- PTPN6 (protein tyrosine phosphatase non-receptor type 6)
- RASA1 (RAS p21 protein activator 1)
- RASGRP1 (RAS guanyl releasing protein 1)
- ZAP70 (zeta chain of T cell receptor associated protein kinase 70)

Set: WP_T_CELL_RECEPTOR_AND_CO_STIMULATORY_SIGNALING
T cell receptor and co stimulatory signaling
Exact source: WP2583
